proteolysis
Sus scrofa, Gene Ontology annotations

The hydrolysis of proteins into smaller polypeptides and/or amino acids by cleavage of their peptide bonds.

Identifier: GO:0006508
Synonyms: peptidolysis
Parent terms: is a protein metabolic process
Child terms with annotated genes: protein processing (149); membrane protein proteolysis (31); self proteolysis (5)
Aspect: biological process
Evidence codes: IBA biological aspect of ancestor; IDA direct assay; IEA electronic annotation; IMP mutant phenotype; ISS sequence or structural similarity

Genes annotated directly (10):
- ACR (acrosin): involved in, IMP PMID:12782300; IEA
- ADAM17 (ADAM metallopeptidase domain 17): involved in, IEA; ISS
- CAPN1 (calpain 1): involved in, IDA PMID:15640140; IEA; IBA; ISS
- CAPN2 (calpain 2): involved in, IEA; IBA; ISS
- CAPN3 (calpain 3): involved in, IEA; ISS; IBA
- CAPNS1 (calpain small subunit 1): involved in, IDA PMID:15640140
- CASP3 (caspase 3): involved in, IEA; IBA; ISS
- CD46 (CD46 molecule): involved in, IDA PMID:9029106
- CTSH (cathepsin H): involved in, IEA; ISS
- F9 (coagulation factor IX): involved in, IEA; ISS

Genes annotated directly: involved in, IEA (292):
A0A287AEX0, A0A287AJ12, A0A287AQB5, A0A287B822, A0A4X1TFD6, A0A5G2QY36, A0A5G2RLT5, A0A8D0IXJ1, A0A8W4FBF8, A0A8W4FFP4, ACE, ACE2, ADAM10, ADAM19, ADAM2, ADAM28, ADAM9, ADAMTS12, ADAMTS16, ADAMTS17, ADGB, AEBP1, AFG3L2, AGBL1, AGBL2,
AGBL3, AGBL5, AGTPBP1, AMZ1, AMZ2, ANPEP, APEH, APH1A, APH1B, ASPRV1, ASTL, ATG4B, ATG4C, ATG4D, AZU1, BACE1, BACE2, BLMH, BMP1, C1R, C1RL, C1S, C2, CAPN9, CASP1,
CASP10, CASP14, CASP16, CASP2, CASP6, CASP7, CASP8, CASP9, CFB, CFD, CFI, CFLAR, CLPP, CLPX, COLEC10, COLEC11, CORIN, CPD, CPE, CPM, CPN1, CPNE1, CPVL, CPXM1, CPXM2,
CPZ, CTSA, CTSB, CTSC, CTSF, CTSK, CTSL, CTSO, CTSS, CTSV, CTSW, CTSZ, DHH, DPEP1, DPEP2, DPEP3, DPP10, DPP3, DPP4, DPP6, DPP7, ECE1, ECE2, ECEL1, ENDOU,
ENPEP, ESPL1, F11, F12, F1RJP7, F1RUS4, F1SGR9, F1SGS2, F1SNW5, F1SRS1, F1SV36, F1SV37, F2, F7, F8S321, FAM111A, FCN2, FOLH1B, FURIN, GGT5, GZMA, GZMB, GZMH, GZMK, GZMM,
HGF, HGFAC, HP, HPN, HTRA4, I3LDA9, I3LP35, IHH, IMMP1L, IMMP2L, KEL, KLK1, KLK10, KLK11, KLK12, KLK14, KLK15, KLK4, KLK5, KLK6, KLK7, KLK8, KLK9, KLKB1, LGMN,
LMLN, LOC100154047, LOC100515049, LOC100515176, LOC100515578, LOC110256121, LOC110259104, LOC641352, LONP1, LONP2, LTA4H, MALT1, MASP1, MASP2, MBL2, MBTPS1, MBTPS2, MCT7, MEP1A, MEP1B, METAP1, METAP1D, METAP2, MIPEP, MME,
MMEL1, MMP1, MMP11, MMP12, MMP13, MMP14, MMP15, MMP16, MMP17, MMP19, MMP2, MMP20, MMP23, MMP24, MMP25, MMP27, MMP28, MMP3, MMP7, MMP8, MMP9, MST1, NLN, NPEPPS, OMA1,
OVCH1, OVCH2, P00752, PAMR1, PARL, PCSK1, PCSK2, PCSK4, PCSK5, PCSK6, PCSK7, PCSK9, PGC, PGPEP1, PGPEP1L, PHEX, PIGK, PITRM1, PLAT, PLAU, PM20D2, PMPCA, PMPCB, PRCP, PREP,
PREPL, PRSS12, PRSS16, PRSS21, PRSS22, PRSS23, PRSS27, PRSS35, PRSS36, PRSS37, PRSS48, PRSS50, PRSS51, PRSS53, PRSS57, PRSS58, PRSS8, PSMD8, RBP3, REN, RNPEP, RSC1A1, SCPEP1, SCRN1, SCRN2,
SCRN3, SENP1, SENP2, SENP3, SENP5, SENP6, SENP7, SENP8, SHH, SPCS3, SPG7, SPRTN, ST14, TASP1, TBL3, THOP1, TINAG, TINAGL1, TLL1, TLL2, TMPRSS11A, TMPRSS11B, TMPRSS11D, TMPRSS11E, TMPRSS11F,
TMPRSS12, TMPRSS13, TMPRSS15, TMPRSS2, TMPRSS3, TMPRSS4, TMPRSS5, TMPRSS6, TMPRSS7, TMPRSS9, TPP2, TRABD2B, TYSND1, UQCRC2, VASH1, XPNPEP1, ZMPSTE24

Genes annotated directly: involved in, IEA; IBA (124):
- A0A287AE08
- A0A287AJR1
- A0A287BNZ6
- A0A4X1THN6
- A0A5G2QTR7
- A0A8W4FG22
- A0A8W4FPD2
- ADAM11 (ADAM metallopeptidase domain 11)
- ADAM12 (ADAM metallopeptidase domain 12)
- ADAM15 (ADAM metallopeptidase domain 15)
- ADAM18 (ADAM metallopeptidase domain 18)
- ADAM20 (ADAM metallopeptidase domain 20)
- ADAM21 (ADAM metallopeptidase domain 21)
- ADAM22 (ADAM metallopeptidase domain 22)
- ADAM23 (ADAM metallopeptidase domain 23)
- ADAM29 (ADAM metallopeptidase domain 29)
- ADAM30 (ADAM metallopeptidase domain 30)
- ADAM32 (ADAM metallopeptidase domain 32)
- ADAM33 (ADAM metallopeptidase domain 33)
- ADAM3A
- ADAM7 (ADAM metallopeptidase domain 7)
- ADAM8 (ADAM metallopeptidase domain 8)
- ADAMDEC1 (ADAM like decysin 1)
- ADAMTS1 (ADAM metallopeptidase with thrombospondin type 1 motif 1)
- ADAMTS10 (ADAM metallopeptidase with thrombospondin type 1 motif 10)
- ADAMTS13 (ADAM metallopeptidase with thrombospondin type 1 motif 13)
- ADAMTS14 (ADAM metallopeptidase with thrombospondin type 1 motif 14)
- ADAMTS15 (ADAM metallopeptidase with thrombospondin type 1 motif 15)
- ADAMTS18 (ADAM metallopeptidase with thrombospondin type 1 motif 18)
- ADAMTS19 (ADAM metallopeptidase with thrombospondin type 1 motif 19)
- ADAMTS2 (ADAM metallopeptidase with thrombospondin type 1 motif 2)
- ADAMTS20 (ADAM metallopeptidase with thrombospondin type 1 motif 20)
- ADAMTS3 (ADAM metallopeptidase with thrombospondin type 1 motif 3)
- ADAMTS4 (ADAM metallopeptidase with thrombospondin type 1 motif 4)
- ADAMTS5 (ADAM metallopeptidase with thrombospondin type 1 motif 5)
- ADAMTS6 (ADAM metallopeptidase with thrombospondin type 1 motif 6)
- ADAMTS7 (ADAM metallopeptidase with thrombospondin type 1 motif 7)
- ADAMTS8 (ADAM metallopeptidase with thrombospondin type 1 motif 8)
- ADAMTS9 (ADAM metallopeptidase with thrombospondin type 1 motif 9)
- CAPN10 (calpain 10)
- CAPN11 (calpain 11)
- CAPN12 (calpain 12)
- CAPN13 (calpain 13)
- CAPN14 (calpain 14)
- CAPN15 (calpain 15)
- CAPN5 (calpain 5)
- CAPN7 (calpain 7)
- CAPN8 (calpain 8)
- CELA1 (chymotrypsin like elastase 1)
- CELA2 (chymotrypsin like elastase 2)
- CPA1 (carboxypeptidase A1)
- CPA2 (carboxypeptidase A2)
- CPA6 (carboxypeptidase A6)
- CPB1 (carboxypeptidase B1)
- CPB2 (carboxypeptidase B2)
- CPO (carboxypeptidase O)
- CTRB2 (chymotrypsinogen B2)
- CTRC (chymotrypsin C)
- CTRL (chymotrypsin like)
- CTSD (cathepsin D)
- CYM (chymosin)
- DDI1 (DNA damage inducible 1 homolog 1)
- DNPEP (aspartyl aminopeptidase)
- DPP8 (dipeptidyl peptidase 8)
- DPP9 (dipeptidyl peptidase 9)
- ELANE (elastase, neutrophil expressed)
- ERAP1 (endoplasmic reticulum aminopeptidase 1)
- ERAP2 (endoplasmic reticulum aminopeptidase 2)
- ERMP1 (endoplasmic reticulum metallopeptidase 1)
- F10 (coagulation factor X)
- F1RJL7
- F1S4A3
- FAP (fibroblast activation protein alpha)
- HABP2 (hyaluronan binding protein 2)
- HTRA1 (HtrA serine peptidase 1)
- HTRA2 (HtrA serine peptidase 2)
- HTRA3 (HtrA serine peptidase 3)
- I3L6Z4
- I3L7Z2
- IDE (insulin degrading enzyme)
- KLK13 (kallikrein related peptidase 13)
- LAP3 (leucine aminopeptidase 3)
- LNPEP (leucyl and cystinyl aminopeptidase)
- LOC100049687
- LOC100302368 (trypsinogen)
- LOC100513961 (carboxypeptidase A5)
- LOC100522849 (pregnancy-associated glycoprotein 2)
- LOC100523770 (pregnancy-associated glycoprotein 1)
- LOC100523945 (pregnancy-associated glycoprotein 2)
- LOC100524130
- LOC100524300 (pregnancy-associated glycoprotein 1-like)
- LOC100524479 (pregnancy-associated glycoprotein 2)
- LOC100524786 (pregnancy-associated glycoprotein-like)
- LOC100621820
- LOC100737419 (pregnancy-associated glycoprotein 2)
- LOC100739735
- LOC110256875
- LOC110258345 (disintegrin and metalloproteinase domain-containing protein 20-like)
- LOC110259249 (pregnancy-associated glycoprotein 2-like)
- LOC110259250 (pregnancy-associated glycoprotein 2-like)
- LOC110261434
- LOC396700 (tryptase)
- LVRN (laeverin)
- NAPSA (napsin A aspartic peptidase)
- NPEPL1 (aminopeptidase like 1)
- NRDC (nardilysin convertase)
- NRIP3 (nuclear receptor interacting protein 3)
- P00761
- PAG6 (pregnancy-associated glycoprotein 6)
- PGA5 (pepsinogen A5)
- PGB (pepsinogen B)
- PLG (plasminogen)
- PPAG3 (pregnancy-associated glycoprotein 3)
- PROC (protein C, inactivator of coagulation factors Va and VIIIa)
- PRSS2 (serine protease 2)
- PRSS33 (serine protease 33)
- PRSS54 (serine protease 54)
- PRSS55 (serine protease 55)
- PRSS56 (serine protease 56)
- PRTN3 (proteinase 3)
- Q29078
- RNPEPL1 (arginyl aminopeptidase like 1)
- TPP1 (tripeptidyl peptidase 1)
- TRHDE (thyrotropin releasing hormone degrading enzyme)

Genes annotated directly: involved in, IBA; IEA (5):
- PAPPA2 (pappalysin 2)
- CPQ (carboxypeptidase Q)
- PEPD (peptidase D)
- XPNPEP3 (X-prolyl aminopeptidase 3)
- UFSP2 (UFM1 specific peptidase 2)

Genes annotated directly: involved in, IBA (8):
- PIP (prolactin induced protein)
- PCOLCE (procollagen C-endopeptidase enhancer)
- NRIP2 (nuclear receptor interacting protein 2)
- CNDP2 (carnosine dipeptidase 2)
- CNDP1 (carnosine dipeptidase 1)
- PRRG1 (proline rich and Gla domain 1)
- PRRG4 (proline rich and Gla domain 4)
- PAPPA (pappalysin 1)

Shown not to apply (1):
- CAPN6 (calpain 6): involved in, IBA

Further genes annotated to more specific terms (43):
- ACTMAP (actin maturation protease)
- APOH (apolipoprotein H)
- ATG4A (autophagy related 4A cysteine peptidase)
- ATP23 (ATP23 metallopeptidase and ATP synthase assembly factor homolog)
- ATP6AP2 (ATPase H+ transporting accessory protein 2)
- BTRC (beta-transducin repeat containing E3 ubiquitin protein ligase)
- CSTL1 (cystatin like 1)
- F3 (coagulation factor III, tissue factor)
- FGG (fibrinogen gamma chain)
- FXN (frataxin)
- GGT1 (gamma-glutamyltransferase 1)
- HJV (hemojuvelin BMP co-receptor)
- HM13 (histocompatibility minor 13)
- MAFB (MAF bZIP transcription factor B)
- MYH9 (myosin heavy chain 9)
- MYRF (myelin regulatory factor)
- MYRFL (myelin regulatory factor like)
- NCSTN (nicastrin)
- OGT (O-linked N-acetylglucosamine (GlcNAc) transferase)
- P4HB (prolyl 4-hydroxylase subunit beta)
- PCSK1N (proprotein convertase subtilisin/kexin type 1 inhibitor)
- PGK1 (phosphoglycerate kinase 1)
- PIDD1 (p53-induced death domain protein 1)
- PISD (phosphatidylserine decarboxylase)
- PLAUR (plasminogen activator, urokinase receptor)
- PRKCQ (protein kinase C theta)
- PSEN1 (presenilin 1)
- PSEN2 (presenilin 2)
- PSENEN (presenilin enhancer, gamma-secretase subunit)
- RCE1 (Ras converting CAAX endopeptidase 1)
- RET (ret proto-oncogene)
- RHBDD1 (rhomboid domain containing 1)
- SCG5 (secretogranin V)
- SDE2 (SDE2 telomere maintenance homolog)
- SLC30A8 (solute carrier family 30 member 8)
- SPCS2 (signal peptidase complex subunit 2)
- SPPL2A (signal peptide peptidase like 2A)
- SPPL2B (signal peptide peptidase like 2B)
- SPPL2C (signal peptide peptidase like 2C)
- SPPL3 (signal peptide peptidase like 3)
- STOML2 (stomatin like 2)
- TGFB1 (transforming growth factor beta 1)
- TM2D3 (TM2 domain containing 3)
